# USF1_K562_hg19_2 (part 2 of 2)

Organism: Homo sapiens
Source: Harmonizome dataset ENCODE Transcription Factor Binding Site Profiles
Set type: transcription factor binding site profile
Association: gene-transcription factor binding site profile associations by binding of transcription factor near transcription start site of gene in cell line
Measurement: transcription factor DNA-binding by ChIP-seq

Genes, continued:
GGT6, LINC01465, LOC100499484, IMP4, SLC39A10, ZNF581, ATP1A1, NANP, BLOC1S1, KMT2C, TTYH3, DCTN4, PNPT1, GMNN, PIM2, NPAT, SRRD, NR2C2AP, XKR9, RASSF3, MAP1LC3B2, HOXB4, AIMP2, LINC00471, CDK4,
PDCD6IP, WDR6, KBTBD4, TEAD2, FBXO38, TEAD3, OTUD1, FAM76A, BRD10, SLC35B4, KLF13, MANBA, SLC37A4, MBTD1, PMS2, TMEFF2, RPF2, NABP1, STMN1, ST13, CCL25, MTMR8, RRP12, NT5M, TMED10,
TENT5B, POGK, ASAH1, C1orf216, HACE1, BOLA1, RHNO1, SLC31A2, DMAC2L, PWP1, SSR3, WTAP, PSENEN, PET117, KAT7, SMYD4, INVS, MIR3175, HSPA9, ZCCHC7, PRAME, LATS2, RIC1, CABLES2, ST7,
LOC100507501, PDHX, ETNK1, MRPL1, TBCB, SUPT4H1, RSBN1, VENTXP7, ZNF587, GPATCH3, STMP1, HMOX2, PEX3, THAP6, LTN1, NCOA6, BORCS8, DBF4, IER5L, KPNB1, ZFYVE28, CNPY2, TATDN2, MDN1, APOA5,
BIRC6, TIMMDC1, STT3B, MIR484, WDR11, STT3A, SIRT2, SDR39U1, ETFA, DPH2, TPD52L2, EIF4A3, PSMD9, PPP1R14D, ZNF367, ZBTB21, TMA7, INTS10, PURB, SUGP2, THUMPD2, USP28, CDH15, MAFG-AS1, YKT6,
SELENOS, TMA16, SNORA14B, CDKN2AIP, MAFG, DCDC1, POP1, LOC100134368, SEC11C, PHC3, MIR1292, UTP3, CFDP1, SELENOI, RTN4, AKAP11, ESYT2, SLC38A1, MCRIP2, CKS2, HELQ, ZNF165, VMA22, ZNF503, SNORA17B,
RANBP2, TMEM232, DYRK1A, CROCC, MEPCE, SHFL, SLC68A1, EZR, CUL5, PRDX4, RPRML, LINC00200, UBE2S, ACTL8, ODAD3, HTR1D, NAGLU, MLF1, C19orf33, IL34, PRSS38, VIPR1, HTRA2, TIAL1, GPD1,
FLAD1, FCRLB, C2orf76, LBX2, PRIM1, SCPEP1, AARS1, SLC33A2, SLC26A2, ARIH2, SPNS1, SPDYC, PTDSS1, CCDC6, LRRC8B, OPRD1, TSPEAR-AS2, CCNT2, KICS2, NUP188, TOPORS, SLC25A44, TRPC4AP, ILF3, GUSBP11,
WDR26, STAG1, SPATA12, ADISSP, MIR4757, BRF2, MRPL34, SLC22A4, EYA3, FASN, PMS2P4, RAD51AP1, ATP6V1A, NR1D1, LOC283922, POLD1, HAPSTR1, H2BC15, NDUFB2, LIN7B, RAB11FIP1, TMEM186, NUDT14, PSMA5, DHX58,
SLC45A4, MIIP, ATP5F1D, SIK3, ETV1, DENND4B, NRROS, SMAD3, LOC400548, STX18, TXNL1, MIR4726, HCFC2, HMBS, CTSB, SNX17, NUP50, SNHG20, PURA, BCL7B, CIAO2A, TMEM94, RIT1, HOXB7, INTS6,
GAPVD1, ZBTB1, UVRAG, ZBTB46, MPND, TOP3B, CKAP5, IPO7, LAPTM4B, DLEU2, PHF1, UROD, VILL, FSD2, PPARGC1B, LOC440028, EN1, TMEM135, VAC14, RFX1, HPN, PRKDC, PPP1R3B, PLCG2, SSU72,
PDX1, ZNF644, PAFAH2, SNORD74, FARSA, MEGF9, CLP1, PCBP1, UQCC3, MAPK1, NAALADL1, NARF, MICOS13, GDI2, TRPV3, RPS28, NATD1, SCO2, WDR89, SNX1, FUBP3, EIF4G1, TMEM120A, HMGXB3, PUS1,
RBM6, SNAP29, SLC25A33, RUNX3, TMEM132E-DT, TMEM126B, SFMBT1, ST6GALNAC2, RPP25, KMT2E, FBXO31, KCNH2, LOC284023, SUPV3L1, MRPL39, TMEM60, USP49, DDX3X, ZNF79, OLMALINC, GALNT2, GP1BB, ANKHD1, SCAMP3, POLR3A,
MFHAS1, ACR, RLIG1, MIR33A, NDUFS7, TMEM222, CSNK1G2, TRAF3IP2-AS1, IPMK, GARS1, QRFP, HSPBAP1, CD63, SMCO4, GATAD1, SF3B5, CDK2AP1, LINC00426, PRRG2, ALKBH4, IGSF9, HOXC13, AIDA, MIR148A, PIH1D2,
WDR43, ATXN3, HDAC2, PGPEP1, LNPK, GH2, EP400P1, VPS11, CSF2, MAP4K3, RAP1GAP, TSC1, USP27X, MALAT1, MTDH, GNS, C11ORF48, RRS1, LINC01547, GET3, RABEP1, SND1, XRRA1, ADAMTS6, FAABTP,
ENO1-AS1, ZNF391, RRAGC, DMAP1, RB1CC1, ADIRF, CLN8, EARS2, MTHFD2, RNF166, SECISBP2, CDCA4, PLBD2, AGXT2, DEF8, NFATC3, SLC39A3, SLFN5, PLD6, POLR3H, APOC4, RLF, LRRC58, DKKL1, SYNPO,
TSNAX-DISC1, SGTB, PRPF3, TIMM13, TIMM29, SEC13, WDR81, PPIF, PEPD, SELENOH, DGLUCY, SFT2D3, ESD, CCNL1, SMIM12, SCYL1, PROSER1, SLC39A8, ARHGAP45, AUP1, NFX1, STX7, CA5BP1, GUF1, SHLD2,
GGN, NABP2, TELO2, MAP7D1, CCNT1, C19orf25, MLXIP, AMMECR1L, YJU2, JUND, TRIB1, TMEM33, MIR199B, ZCWPW1, OR1A1, SPPL3, LZTFL1, STAG3L4, ENO1, ZNF580, TUBA1C, WSB2, PPP1R13L, MED28, PDE4A,
RAD23A, SOX12, TMEM97, ZZZ3, PHTF2, ERICH1, CCDC126, PDP1, INPP5B, ATP6V1G1, VEZT, SRRM1, RAB11FIP5, TNRC18, SMG5, ATP6V1C1, TRAPPC8, SGMS1, MIR142, AP5Z1, LMNA, UPRT, RACGAP1, NKAPD1, MAPK3,
MIR3190, VTN, RPRD1B, FBXO42, GPR176, U2AF1L4, NPLOC4, MIR4716, DRC9, SLC11A2, ESCO1, LZTR1, CENPP, ZCCHC3, OSBPL8, SMPD1, DHPS, TRPM7, FTH1, ATP6V0E1, SYNJ2, CPLX2, ORAI1, NR3C2, OIP5-AS1,
VSIG10L, COPRS, EIF2S1, C19orf44, UNG, BAZ1B, CYREN, IER2, MIR3178, MXRA8, AFF4, AMD1, SCAF4, CHCHD2, UCK2, AEN, CCND2, POLR3E, CHMP4A, RPS6KA5, ZNF260, SNORA17A, TAGLN2, SLC35A5, UBQLN4,
SRSF3, ADAM10, LAMTOR4, PDK2, ZBTB26, THOC6, CLTC, DOP1A, BLOC1S3, DUSP13B, RPL18A, LAMTOR3, ATP6V1E1, MORC2, ABCF3, THAP8, IFT46, MAN1B1, FCGR2A, TAF8, SH3GLB2, PER3, GPR137C, PRKAR1B, LAP3,
GSTP1, TCF25, LOC145783, FNTA, MIR18A, IKZF5, RPL23, WDR88, CDCA2, METAP1D, AZGP1P1, COQ8A, DPY30, GTF2H5, P4HB, HOTAIRM1, RBBP6, ESYT1, TIGD5, FER, LRRC37A3, URGCP, GTF2IRD1, PPP3R1, BSDC1,
CTDP1, KLHL26, TOM1, PLA2G4F, CDKN2C, PIAS4, THAP7, CSAG1, MTERF2, LOC256880, SNHG7, HADHB, EIF5A2, KEAP1, NPM3, MIR639, SPTLC1, ALKBH2, CD68, DOCK11, CPEB1, LRIG2, BCL7C, TXNDC5, LINC00273,
FXYD4, ATOSA, MIR3196, QTGAL, FIS1, LOC728730, TCERG1, SCRT1, HRAS, PHF20L1, LOC644961, BFAR, LSM10, HSCB, CHAF1A, SOD1, ZNF253, ZNF93, H2BC12, REV3L, SLC27A1, NRBF2, HERC5, DHX36, CYP4V2,
BAG4, RIMKLB, AHSA1, PNRC2, SAXO2, VPS37C, MIR933, TOMM34, MRPL3, ANKRD6, JMJD6, SFXN2, NSMCE2, PALM3, RAB5B, CYB5D1, RALGDS, NPHP4, KYAT3, MRPS15, MIR212, SACK1G, CFLAR-AS1, PWWP2B, TNFRSF21,
TDG, MIR595, HPS4, UPF2, UBA1, HINFP, SPATA2L, HYMAI, KLHL28, STX16, ELAVL3, KLHDC3, ZC3H6, CARMN, SEC23IP, RUSC2, CPPED1, TNFAIP3, CMPK1, SLC19A2, SLC25A16, PISD, AKAP10, CFL1, TSN,
SCAND1, PSAP, ATP6V0A1, ZC3HC1, GTPBP10, LIN54, SSNA1, WEE1, JUNB, BCAT2, TPR, TBC1D5, HMGN4, SLC66A1, CASP8, MIR3154, TBCA, C9orf78, FOXRED1, RBKS, DUS4L, DNLZ, CHD9, SPCS2, CDK20,
PLEKHA6, CORO2A, CTCFL, EIF3A, CLK2, EFCAB7, SMC3, RNF115, ZNF10, ZNF771, LRRC8D, ZMYND8, RCAN1, CUL4A, GATA4, MAD2L1BP, EIPR1, SCFD2, DDX59, HIF1A, SREK1, KLK8, PCGF1, STK33, PPP2R3C,
AP3D1, SOHLH1, ZNF225, UBFD1, MSANTD4, PRSS42P, BATF2, PLIN2, POLR1A, BRWD1-AS1, CISD2, DNAJC16, FKBP5, RAD51L3-RFFL, EIF1, LSM1, PCIF1, POLR1E, MTMR14, UBE2D3, ARX, JMY, PIERCE1, DDIT3, PPP1R12C,
MIR4738, CCRL2, EEPD1, HAGHL, ZNF239, HOXB2, BPTF, UPF3A, MRPL44, ZNF815P, TMEM14C, SWAP70, EIF4EBP3, MTM1, NR6A1, ATP5ME, WASHC2A, CCAR1, DFFB, PSMG1, SLC39A13, FKBPL, FER1L6-AS1, LOC652276, EI24,
UBXN6, ZDHHC17, GEMIN8P4, FAM241B, FHIT, APOM, GLRX, VPS37B, CDIP1, EXOSC1, ORC5, KLF15, LDHA, XPOT, FMC1, LINS1, GNAI3, OR2A14, RNFT2, SIRT1, SUMF1, IGF2BP1, KPNA4, SMAD6, TATDN1,
AP3M1, SLC7A5P2, HEATR1, DHX37, AHCYL2, SASH3, UBE2Q1, HOXD4, RGL2, DRC3, GNAS-AS1, GRK4, TMEM250, STAMBP, FOXM1, WDFY1, AP1AR, DERL3, RAI14, ZNFX1, PGAP2, UBE2D4, SLEAR, POLDIP2, PPAT,
KLF3, TP53, PIP5KL1, OBI1, DNAH14, RC3H2, BTBD7, ZNF503-AS2, SNORA50C, IRF9, SNORD2, ANKRD10, GPR32, FANCC, MIR4470, KIDINS220, AGTPBP1, AKT1S1, COMMD3-BMI1, RPL29, TRDMT1, TLE3, LOC143666, CDK5RAP3, CDC42EP1,
SCRN2, APIP, APP, SLC61A1, THNSL1, PRKCA, CYCS, UCHL3, BANP, TFB1M, RELB, KLHL24, GPSM2, FUT1, GCHFR, FAM227B, UNC93B1, AUTS2, WNK4, JADE1, RNF181, GNPDA2, BST2, OXSR1, LEFTY2,
PODXL, SH3TC1, WRAP53, GATA5, IRS2, PTPDC1, RAB31, ZNF33B, ATF2, WDR36, STAG3, ATG2B, TMEM242, LINC00482, SCARNA2, ZFP30, SLC25A5-AS1, TMEM80, UCKL1, PUS7, CREB3L4, CCDC9, TMBIM4, PRKCE, ODAD1,
MIR22HG, G6PC3, TSNAX, POC1A, TNPO2, SCAP, TBC1D25, ZNRF2, TNPO3, MAP1LC3B, SLC25A31, GALT, LINC00652, RELL1, SC5D, THUMPD3, DNAJC5B, EFCAB13, SMIM45, SIAH2, PPM1E, PHF20, FBXW4, CALU, CIART,
DCTN5, TSR3, ID2, CAHM, ZSWIM7, LRRC24, CCNB2, DHX35, NUP153, NFYC, KIF16B, TEKT4P2, HMGA1, EXD3, CAMTA1, NSMF, ATP2C2, LAMTOR5, C1orf198, GTF3C2, DGCR6, PACC1, TRIM55, PLEKHH3, LINC00494,
TIMM9, TUT1, FAM168B, DUSP8, NPC2, MARCHF6, FANCD2, PLCG1, FKBP8, DPY19L3, TOMM20, CMIP, FAM76B, RPL34, LOC643406, CBX6, VPS41, LTBP4, SLC25A19, KLK10, PNKD, FEM1A, NOP10, OPLAH, SRD5A1,
STRBP, GLOD4, ZNF837, POLR1G, RFK, TMEM132E, DOHH, COMMD4, FUT2BP, GGACT, LOC400927, NADK2, ARHGEF16, DNAJB14, ADAT2, NAPRT, SNORD110, UTP4, NDUFA7, RETREG2, FAM3C, SNORD77, MIR3651, PLEKHB2, HBP1,
GIPR, GNB2, EIF1B, MIR1306, ALKBH8, RNF19B, MIR4638, TOGARAM1, PES1, SYNCRIP, HADH, TSEN2, SNORA21, TBKBP1, BRDT, AKR7A2, UBAP2, MCM7, PCID2, FNIP2, ESRRA, SLC43A1, C20orf96, PAQR5, LRIG3,
TSPOAP1, CLPSL2, TBC1D13, SNORD76, CDH24, RALGAPA2, LOC100129917, HEMK2, ADCY3, TRAPPC5, SLC39A1, ZNF598, DLG1, AMN1, SNRPC, ZNF212, MICALL1, PRPF6, H2BC8, SUPT16H, BIVM, C16orf96, UTP20, FCHSD2, FAM47E,
VAT1, MGA, LOC440600, BMS1, MRPL41, D2HGDH, ACHE, FDFT1, NNT, ZNF775, SNORD46, NOCT, DESI2, LONRF3, TBCE, DNAI2, RSRC1, HMGN2, ZFP91-CNTF, DUSP23, YES1, MYMK, CBX1, CNOT4, NCAPG2,
RPLP1, COX5A, DERL1, LMF1, GUK1, EIF4B, HOXD1, NAGPA, SSBP3, XPNPEP3, ATP6V1D, PABIR1, OR2Z1, PABPC1, MYB, CHIC1, SLC25A40, ARMC6, DPH1, BRCA2, MCCC1, PARP6, YARS1, LIMD1, DIP2B,
ZNF747, RBBP9, SLC2A13, MOB2, OR52A1, APOBEC3C, NSUN4, ENOX2, SLX9, SWI5, KCTD9, MLX, HPS5, NPRL3, TRIM2, IGF2R, SERBP1, WDR17, SLC60A2, ITPKC, CD320, MFSD8, PPT1, ZNF786, OSBPL1A,
ASPNAT, MNT, LOC100131289, PTPN23, TMEM86A, STK17B, PDXP, PIP5K1A, GTF3A, MRPL30, CLN6, GADD45G, HOXC10, LOC645434, MIR4514, GPRASP3, MIR632, BUB3, RPL10A, SPTY2D1, MCM8, PTBP1, PPP1R3D, NCR3LG1, CIRBP-AS1,
PTEN, ATL3, FOXO3, CRKL, ZFYVE21, KCNH1, MRPL16, AGA, GNPTG, LONP1, DDX31, NAB2, MIR10B, ARPC5, HACL2, S100A6, RCL1, ETFDH, NADK, KCNAB2, BORCS6, LAMTOR1, SLC2A8, SCAF1, ATG14,
PDHB, SEPTIN2, ATP6AP1, SRD5A3, FBXL5, OPA3, TOR1AIP1, VPS35, SLC39A11, SLC25A51, SHPK, LDHB, RUFY1, RAMAC, ATP6V0C, DDB1, ERI1, MCM10, TPRG1L, FUNDC2, REV1, YIPF6, ELOVL6, ZNF565, ASS1,
CUTA, DAP, FAM53C, ST7-AS1, SNORD104, ATF1, AAMP, GAA, ASPM, EML4, RNF146, EIF3F, MPC1, RPUSD4, YPEL5, WASHC4, SNORD49B, ARRDC4, INTS9, VPS25, ACCS, PHPT1, PPOX, PACRGL, ORAI2,
NFATC1, ADCK1, CCDC191, PLXNB3, HEMGN, KPNA3, HNRNPU, MTERF3, BCL7A, COG5, TBC1D15, SSBP2, SNORD55, SLC25A36, RAD51D, KLHL30, ANAPC2, B3GAT3, DGKH, HNRNPR, MMAA, CCDC86, UBXN1, GPX4, FAM3A,
ACOT7, TLCD3A, STX5, NEURL2, PINX1, MID1IP1, CNPPD1, MSI2, TIMM44, DANCR, PC, STRN, MED26, PKNOX1, GOLIM4, EFTUD2, H2BC26, CLCN5, PGRMC2, SKAP2, XPO6, ABRACL, GALNS, GUSB, TRAPPC2L,
PPFIBP2, NECTIN2, UTP14A, ACOT13, ANGEL1, TDP2, ZNF322, KAT5, S100PBP, HNRNPH2, GJB4, USF2, MINDY2, TMEM120B, DYNLT4, RAB32, KAT6A, CCDC124, CD55, PRR19, SLC33A1, TM4SF19, TGFB2, CDK5RAP1, ALDH6A1,
RPS15, SLC25A6, ZBTB47, PICALM, SMIM10, CRNDE, APOC4-APOC2, MINAR1, GLYR1, FGF2, UBE2B, UBE2V2, TP53INP1, TMEM41A, EXTL3, FHOD1, ABCF2, USP36, SIL1, CAPN10, UTP6, ZFP91, SLC4A1, CDCA8, ATXN2,
IDUA, BIRC7, LOC642361, RPS7, SNHG8, NEAT1, FZD5, SMIM20, SYNRG, NUP35, SLC38A2, MAPK8IP3, EN2, NAIF1, NUDCD3, TMEM116, CDC50A, GARIN5A, NRIP3, AMPD2, RAET1K, DUS3L, MIB2, PIWIL4, BOD1,
HSPBP1, GPN3, WDR19, SLC7A5P1, PALB2, C12orf76, SHMT1, CPT1A, MIGA2, LPXN, ISCA2, DGCR6L, CAMK2D, TIPE1, GTF2A1, TBC1D17, UST, SYF2, CDK1, MYO9A, PNPLA7, CCAR2, NFXL1, LPIN2, INTU,
MYDGF, PATL1, PDE8A, PNISR, SUB1, HNRNPA3, MRPL37, MED23, ZNF800, QTRT2, KDM2B, EFEMP2, MCM4, LSM14B, DEAF1, FAM171B, NPTX1, SNX8, SNAI1, MIR202, ZNF446, MRPL36, KIAA0513, FBXO25, CIZ1,
QTRT1, ANAPC5, SLC25A42, STC2, ARIH2OS, ARHGAP1, CUL4B, ALDOC, BRWD1, ZC3H10, CCDC146, MVK, RPS8, ANKRD40, STIP1, LMTK2, PDCD6, AKAP1, DIAPH1, NAA50, PAICS, TENT2, PCED1A, RAB3IL1, AGTRAP,
SNORA6, FAHD1, REXO4, STAT1, KHK, DOK3, ACTR3B, HSD17B14, CREBRF, PRXL2B, PRPSAP2, RLIM, GLB1, ZNF767P, NAP1L5, TASP1, ANXA5, MRPS17, MAX, MIPEP, SMAD2, MAN2C1, ZNF706, CDK5, U2AF2,
DBI, MYOM3, C10orf53, SEH1L, C8orf74, AK2, EMC10, HSF2BP, REEP4, NAA15, ZC3H15, OTOAP1, RIF1, LCP1, MXD3, UTP25, ALYREF, DNA2, RHOBTB3, GBA1, NUP54, ICAM5, MIR378D2, ZNF451, SOCS2,
NRDC, TMED5, TMEM170A, ELOVL5, CYB561, FNDC8, MIR4665, SMCR8, RPS20, GPR108, SLC16A6, ACTG1, HEXIM1, RHOA, KDM4B, SNHG12, COMTD1, ICAM4, CELSR3, MKRN1, ZNF146, PICSAR, BEX4, BORCS8-MEF2B, MRPL48,
ATXN2L, FMNL3, SPG21, GTF3C4, NOL7, TTC33, GCN1, UBE2D2, ARMCX3, IPO13, KNOP1, ANKRD40CL, TAF10, H2AC25, PPIA, WASHC5, HMGB2, BHLHE40, LYL1, EME2, TCFL5, POGLUT1, TXN, ZSWIM4, MSTO1,
IPPK, RAB5A, SLC35C1, CDV3, TMEM259, MIR17HG, KATNB1, SLC12A7, TSC22D2, REPIN1, FAM117A, THRAP3, JADE2, PCBP1-AS1, ARL5A, MPHOSPH10, TRIM59, PSMD6, CHEK1, MTSS2, TIMM10, PRELID1, KCNQ5, CISD1, NTRK1,
MIR4681, HOXB6, SETD6, KCNJ4, THSD1P1, SH2B1, HIGD2A, ERP29, GLUL, ABL2, TRAPPC12, NDUFAF5, RAB33B, PARP3, REX1BD, TANGO6, URB2, TPP1, FLJ25758, FBXO32, ARL3, CATSPERG, PWWP2A, EPM2AIP1, ZNF783,
ADCK5, DUSP3, ARFGEF2, SH3BP2, NR1D2, ITPK1-AS1, AURKAIP1, KISS1R, ZNF84, ATG4C, ABRAXAS2, PSME3, SYPL2, PCK2, MDP1, TNNC1, GPS2, PPP1R3E, PLXDC1, PSMC2, DCAF17, MED13, SLC38A5, ZNF669, TMEM14B,
OSBPL2, NAT10, DNAJC12, SRSF2, LOC100379224, KLHL22, PLPP2, FRAT2, SPOCD1, TRIP4, NDUFAF4, FBXL2, TXNDC12, DNAJC9, SCARB2, SPAG17, SLC39A14, METTL8, SNX13, ATP6V1H, RRAS, MIR3191, THOC3, TMEM102, C12orf43,
IFI30, MIR4252, HES1, RBM18, XIST, TOLLIP, SNORA71A, GALE, DEPDC4, BRPF1, SOAT1, HADHA, SMIM26, GNL3L, GET4, ARHGAP12, LEMD3, GPR132, CHTF8, SSR1, PCCB, PPP4R1L, TOR1A, LOC728743, TMEM101,
ACY1, TMPPE, MXD4, TECR, CYP20A1, MRPL58, TTI2, TCAF1, HINT3, RNF5P1, G0S2, ZSCAN2, LOC100506469, BRI3, PIGW, CC2D1B, RAN, GLS, CENPM, GLMP, KLKP1, PPRC1, MIR182, MTHFD1L, CCDC25,
USPL1, RTL10
